Organism: Danio rerio
Source: Gene Ontology annotations
Aspect: biological process
Evidence codes: IMP mutant phenotype

Genes annotated directly (4):
- col19a1 (collagen, type XIX, alpha 1): acts upstream of or within, IMP PMID:21098567
- dcc (DCC netrin 1 receptor): acts upstream of or within, IMP PMID:21828101; IMP PMID:27955617
- col4a6 (collagen, type IV, alpha 6): acts upstream of or within, IMP PMID:26451951
- col4a5 (collagen type IV alpha 5 chain): acts upstream of or within, IMP PMID:26451951

GO term: axon extension involved in axon guidance
The long distance growth of a single cell process, that is involved in the migration of an axon growth cone, where the migration is directed to a specific target site by a combination of attractive and repulsive cues.
Identifier: GO:0048846
Parent terms: is a axon extension; part of axon guidance
